Set: regulation of oocyte development (GO:0060281)
Species: Caenorhabditis elegans
Database: WormEnrichr library GO Biological Process AutoRIF
Set type: genes linked to the term through PubMed papers that mention both

Genes (187):
abcf-3, abts-1, acr-16, ani-1, ani-2, ani-3, ari-1.1, atl-1, cacn-1, cav-1, cdc-25.1, cdc-25.2, cdc-25.3, cdk-1, cdk-11.1, cdt-1, cdt-2, ced-9, ceh-20, cgh-1, chs-1, clec-60, cpb-3, crt-1, cul-4,
cyb-3, cyd-1, cyl-1, daf-16, daf-18, daf-2, ddb-1, dod-24, drh-3, dyn-1, egg-3, egl-1, egl-17, egl-18, ego-1, egrh-1, ekl-1, elt-2, emb-27, eri-1, exp-1, F15E6.3, F46C5.9, fbf-1, fbf-2,
fem-3, fog-1, fog-2, fog-3, fos-1, gck-1, gcn-1, ges-1, gld-1, gld-2, gld-3, glh-1, glp-1, glp-4, gpx-1, gpx-2, gpx-3, gpx-5, hal-3, her-1, hlh-25, hlh-29, hpl-1, hpl-2, hsp-1,
htas-1, htz-1, ifet-1, ima-3, inx-14, inx-21, inx-22, inx-8, inx-9, ipp-5, itr-1, jun-1, kcc-2, kin-18, ksr-2, laf-1, let-23, let-60, let-607, lig-4, lin-12, lin-15B, lin-26, lin-39, lin-41,
lsy-27, mbk-2, mdl-1, mec-1, meg-1, mei-1, mep-1, mes-2, mes-3, mes-4, mes-6, mex-3, mex-5, mex-6, mog-1, mog-4, mog-5, mpk-1, mrpl-36, myo-3, oma-1, oma-2, pal-1, pash-1, pat-2,
pat-3, pie-1, pos-1, ppk-1, puf-3, puf-5, puf-7, puf-8, rab-5, rab-7, rbpl-1, rcq-5, ref-2, rme-2, rog-1, rop-1, sacy-1, sand-1, sem-5, sep-1, sepa-1, sip-1, skn-1, spe-10, spe-11,
spe-15, spe-38, spe-44, spe-9, spn-4, spr-1, sptf-3, sqv-1, sqv-3, sqv-4, sqv-7, sqv-8, stip-1, taf-4, tln-1, tra-1, tra-2, twk-1, ubc-18, unc-22, unc-29, unc-38, unc-45, unc-54, unc-63,
unc-75, vab-1, vbh-1, vha-8, vps-33.1, vps-33.2, wdr-5.1, wdr-5.2, wee-1.3, zen-4, zif-1, ZK1128.7
